mannose-6-phosphate isomerase activity
Escherichia coli K-12, Gene Ontology annotations

Catalysis of the reaction: D-mannose 6-phosphate = D-fructose 6-phosphate.

Identifier: GO:0004476
Parent terms: is a intramolecular oxidoreductase activity, interconverting aldoses and ketoses
Aspect: molecular function
Evidence codes: IBA biological aspect of ancestor; IDA direct assay; IEA electronic annotation

Genes annotated directly (1):
- manA (mannose-6-phosphate isomerase): enables, IDA PMID:5335965; IEA; IBA
